Relations of Homo sapiens SLC8A1 in curated interaction databases, through Pathway Commons

SLC8A1 interacts with ANK2 (IntAct/DIP/HPRD) [PMID 14593108, 16292983]; CAV3 (BioGRID/HPRD) [PMID 11821059]; FXYD1 (BioGRID) [PMID 27247424]; PPP3CB (HPRD) [PMID 15557343]; S100A1 (IntAct) [PMID 31837246]; S100A10 (IntAct) [PMID 31837246]; S100A11 (IntAct) [PMID 31837246]; S100A12 (IntAct) [PMID 31837246]; S100A13 (IntAct) [PMID 31837246]; S100A14 (IntAct) [PMID 31837246]; S100A2 (IntAct) [PMID 31837246]; S100A3 (IntAct) [PMID 31837246]; S100A4 (IntAct) [PMID 31837246]; S100A5 (IntAct) [PMID 31837246]; S100A6 (IntAct) [PMID 31837246]; S100A7 (IntAct) [PMID 31837246]; S100A7A (IntAct) [PMID 31837246]; S100A8 (IntAct) [PMID 31837246]; S100A9 (IntAct) [PMID 31837246]; S100B (IntAct) [PMID 31837246]; S100G (IntAct) [PMID 31837246]; S100P (IntAct) [PMID 31837246]; S100Z (IntAct) [PMID 31837246]; SCHIP1 (IntAct) [PMID 20195357]; SPTAN1 (HPRD) [PMID 14593108].
SLC8A1 interacts with SPTB (HPRD) [PMID 14593108]; TRIM67 (BioGRID) [PMID 36215168]; TRPC3 (HPRD) [PMID 14736881]; YWHAB (HPRD) [PMID 16679322]; YWHAE (HPRD) [PMID 16679322]; YWHAQ (HPRD) [PMID 16679322].